Organism: Dictyostelium discoideum
Source: Gene Ontology annotations
Aspect: biological process
Evidence codes: ISS sequence or structural similarity

Genes annotated directly (2):
- coq1 (hexaprenyl pyrophosphate synthetase): acts upstream of or within, ISS
- coq5 (ubiE/COQ5 methyltransferase family protein): acts upstream of or within, ISS

Further genes annotated to more specific terms (12):
- coq3 (3,4-dihydroxy-5-hexaprenylbenzoate methyltransferase)
- DDB_G0289897 (hypothetical protein)
- abkA (ABC1 family protein kinase)
- DDB_G0286673 (hypothetical protein)
- DDB_G0289895 (hypothetical protein)
- coq9
- coq4 (coenzyme Q biosynthesis protein)
- coq2 (4-hydroxybenzoate nonaprenyltransferase)
- coq6 (hypothetical protein)
- ndufa9
- coq7
- DDB_G0288729 (zinc-containing alcohol dehydrogenase)

GO term: ubiquinone metabolic process
The chemical reactions and pathways involving ubiquinone, a lipid-soluble electron-transporting coenzyme.
Identifier: GO:0006743
Synonyms: coenzyme Q metabolic process; coenzyme Q metabolism; ubiquinone metabolism
Parent terms: is a quinone metabolic process
Child terms with annotated genes: ubiquinone biosynthetic process (14)
